Organism: Homo sapiens
Source: miEAA, miRPathDB GO Biological process mature

microRNAs (5):
hsa-miR-125a-5p, hsa-miR-128-1-5p, hsa-miR-128-2-5p, hsa-miR-203a-3p, hsa-miR-9-5p

microRNA set: neuron fate commitment
